# centronuclear myopathy 4

Organism: Homo sapiens
Source: Rat Genome Database disease ontology annotations
Evidence codes: IAGP association of genotype and phenotype

An autosomal dominant centronuclear myopathy that has material basis in heterozygous mutation in CCDC78 on 16p13.3.

Genes annotated directly (1):
- CCDC78 (coiled-coil domain containing 78): IAGP from ClinVar; IAGP from OMIM; IAGP from ClinVar PMID:17576681; 5 more

Identifier: DOID:0111224
Synonyms: CCDC78-RELATED CONDITION; CNM4; CONGENITAL MYOPATHY WITH INTERNAL NUCLEI AND ATYPICAL CORES
Parent terms: is a autosomal dominant centronuclear myopathy; is a congenital structural myopathy
